Neuroepithelial Tumors
Homo sapiens, miEAA, HMDD precursor

microRNAs (2):
- hsa-mir-1909
- hsa-mir-3138
